Organism: Homo sapiens
Source: Enrichr library Rare Diseases AutoRIF ARCHS4 Predictions
Set type: genes associated with a disease
Resource: https://amp.pharm.mssm.edu/geneshot/

Genes (200):
A2M, ABCC1, ABCD1, ABTB2, ACIN1, ACP2, ACTN4, AKT1, AKT1S1, AMPD3, ANO6, AP1B1, APH1A, APLP2, ARFGAP1, ARHGAP31, ARHGEF10L, ARHGEF11, ARHGEF2, ATP13A3, ATRN, B4GALT5, BCL3, BLTP2, C1QA,
C1QC, CAPNS1, CCR5, CD81, CDC42BPB, CEBPB, CERS2, CHMP4B, CHPF2, CLCN7, CLPTM1, CMTR1, CREG1, CTNNA1, CTNND1, CTSB, CTSD, CTSZ, CYFIP1, DNM2, DOT1L, DRAM1, EHD1, EIF4G1, EMILIN2,
EPOP, ERF, FAM20C, FCGRT, FLII, FLVCR2, FOSL2, FURIN, GAA, GAK, GANAB, GLUD1, GNS, GPR107, GPR84, GRAMD1A, GRINA, GRN, H6PD, HDLBP, HEXB, ICAM1, IER3, IGF2R, IL13RA1,
IL1RN, INF2, INPPL1, INTS1, ISY1-RAB43, ITGB5, KDM5C, KHNYN, LAMB2, LAMP1, LASP1, LHFPL2, LILRB4, LRP1, LRP5, LSS, MAN2B1, MAPKAPK2, METRNL, MGAT1, MGAT4B, MINK1, MLEC, MMP14, MMP19,
MOGS, MYH9, MYO1E, MYO9B, NACC1, NAGLU, NCOR2, NDST1, NECTIN2, NFE2L1, NFE2L2, NFKB1, NFKB2, NIBAN2, NINJ1, NOMO1, NOP9, NUCB1, OGFR, P4HB, PACSIN2, PFKFB3, PHRF1, PIM3, PLAUR,
PLCB3, PLEKHM2, PLXNB2, PLXND1, PNPLA6, POR, PPARD, PPIF, PSAP, PTPN1, PXDC1, RAB35, RAB5C, RAB7B, RAPGEF1, RELB, RIPK1, RNF19B, RRBP1, SBNO2, SCAF1, SDF4, SEC61A1, SELENON, SELENOP,
SEPTIN9, SH3PXD2B, SIGLEC1, SIRPA, SLC12A4, SLC15A3, SLC39A14, SLC39A7, SLC4A2, SMG5, SNX33, SNX9, SOCS3, SPHK1, SPSB1, SQOR, SQSTM1, SRC, SUPT6H, SURF4, SZRD1, TAOK2, TBC1D2B, TGOLN2, TICAM1,
TJP2, TM9SF4, TMBIM1, TMEM127, TMEM51, TMEM63B, TNFAIP2, TNIP1, TNS3, TOM1, TPCN1, TPD52L2, TRAF1, TRIM25, TRIP10, TTYH3, UBE2Z, UPF1, USP12, VAC14, WDR1, WDR81, ZC3H12A, ZC3H7B, ZDHHC5

Gene set: Chordoma
